microRNA set: NYX
Species: Homo sapiens
Database: miEAA, miRTarBase mature

microRNAs (5):
- hsa-miR-26b-5p
- hsa-miR-3917
- hsa-miR-500a-5p
- hsa-miR-520d-5p
- hsa-miR-524-5p
